Metaphyseal dysplasias
Homo sapiens, PanelApp Australia gene panels (green: diagnostic grade; amber: borderline; red: low evidence)

Conditions with metaphyseal dysplasia

Parent terms: is a Skeletal disorders

Genes on the panel (12):
- RMRP (RNA component of mitochondrial RNA processing endoribonuclease): green, (biallelic; Metaphyseal dysplasia without hypotrichosis 250460; Cartilage-hair hypoplasia 250250)
- SRP54 (signal recognition particle 54): amber, (biallelic; SCN8; 618752 NEUTROPENIA, SEVERE CONGENITAL, 8, AUTOSOMAL DOMINANT)
- EFL1 (elongation factor like GTPase 1): green, (biallelic; SDS2; 617941 SHWACHMAN-DIAMOND SYNDROME 2)
- SBDS (SBDS ribosome maturation factor): green, (biallelic; Shwachman-Diamond syndrome 260400; Shwachman-Diamond syndrome	260400)
- EXOC6B (exocyst complex component 6B): green, (biallelic; Spondyloepimetaphyseal dysplasia with joint laxity MONDO:0019675) PMID:26669664 PMID:30284759
- MMP13 (matrix metallopeptidase 13): green, (both monoallelic and biallelic; Metaphyseal anadysplasia 1 602111; Spondyloepimetaphyseal dysplasia, Missouri type 602111) PMID:24648384
- MMP9 (matrix metallopeptidase 9): green, (both monoallelic and biallelic; 613073METAPHYSEAL ANADYSPLASIA 2) PMID:19615667
- POLR1D (RNA polymerase I and III subunit D): green, (both monoallelic and biallelic; Treacher Collins syndrome 2 613717)
- COL10A1 (collagen type X alpha 1 chain): green, (monoallelic; Metaphyseal chondrodysplasia, Schmid type 156500)
- RUNX2 (RUNX family transcription factor 2): green, (monoallelic; Metaphyseal dysplasia with maxillary hypoplasia with or without brachydactyly 156510; Cleidocranial dysplasia 119600)
- DNAJC21 (DnaJ heat shock protein family (Hsp40) member C21): green, (biallelic; 617052 BONE MARROW FAILURE SYNDROME 3; BMFS3)
- PTH1R (parathyroid hormone 1 receptor): green, (both monoallelic and biallelic; Failure of tooth eruption, primary 125350; Eiken syndrome 600002)
